Transcription factor: ZSCAN22 (zinc finger and SCAN domain containing 22)
Species: Homo sapiens
Database: ChEA3 tissue library, lymphatic
Content: genes co-expressed with the factor in samples of this tissue

Co-expressed genes (300):
TMEM213 ZNF716 GS1-124K5.12 C1orf167 MTRNR2L13 GPR157 KIF3A OR7D2 ASB18 PIGHP1 TMEM169 DOCK8-AS1 ERN2 SIX3 NIFKP4 SLC36A4 RNF111 RP11-290L1.4 RP11-453N18.1 PSTK CTAGE15 PHF21A PGPEP1L GAPVD1 CCDC27
HRH4 RP11-648O15.1 RIT1 LMOD3 LCN15 VN1R2 TCEA1P4 EFCAB3 FRRS1L MTF1 SYN3 MFAP1 ACBD7 MYCBPAP CCDC74BP1 RPL7P32 DOK7 RP11-124D2.7 BRD7P4 PRSS27 CAMK1D LIPN ZNF280C FOXK1 RAB1C
ATP8A2P2 ZBTB3 TAGLN2P1 G6PC2 TCP11L2 MAVS BTBD7 IMPG2 GDPD1 RP11-39C10.1 KRT8P48 AC007229.3 HNRNPA3P4 ANKRD34A TESMIN RP11-488C13.1 WIZP1 RP4-778K6.1 TPMTP1 MIEF2 PLEKHA3P1 MTND5P24 RP11-104G3.7 AC005488.11 ERVFRD-3
MSS51 MRPL37P1 DNAH7 RPL5P4 AGBL3 RP11-438L7.3 RPLP0P2 ZNF296 SBNO1 RP11-177C12.1 XXBAC-BCX360G3.2 XXBAC-BPG554J19.2 MXRA5Y FBXW11 XXBAC-BPG541D20.6 DSTYK MCEMP1 CCDC174 SYS1-DBNDD2 CDSN ELP4 PHACTR1 ZNF652 FFAR2 KAT6A
ZNF624 PLPPR3 SLC26A8 ZNF430 AC006014.8 NICN1 NUS1P1 MTCO1P2 MPP4 TMEM11 IGLV1-36 AREL1 CTR9 NPAT CTD-2006C1.13 ZNF563 ZNF584 RP11-175P13.3 PLPP2 ZNF552 RLIMP2 ZC3HAV1 ZNF876P NPM1P33 MDGA1
CYP4F22 ZNF543 PDSS2 PPP1R14D COL9A1 ZNF606 CCDC198 GALNT17 ZBTB6 CDC42SE2 NOA1 SPAST ZNF445 SDE2 KREMEN1 CMC2 NAP1L6P SLC35E1 CNOT4 ZNF197 SMIM1 TSGA10 RP5-1000K24.2 CBL REL
AC069368.3 CH17-64J14.4 RASGRP4 KIF16B DORIP1 TMEM267 AP000936.1 SLC16A12 ZNF611 RP1-76C18.1 JARID2 DIABLO TNRC6B THAP5 RHOG ARHGEF39 FOXP1 TBCCD1 PMS2P1 CSNK2A2 ZNF738 ZNF699 HSD17B1 TRAF6 TMC7
SIPA1L1 RP11-514O12.4 ALG9 PMS2P7 PRDM2 RSPH4A LLNLF-173C4.1 MAML2 AL365202.1 WDR20 TTPAL RP11-93O17.2 TMED7-TICAM2 PIKFYVE ASPDH SLC49A4 WIPF2 KLC3 EXD1 FNIP1 KMT2E SMYD4 NPAS3 URAHP XAGE5
RNASEL LRRC28 ASB8 AGBL5 NDE1 ARHGAP42P5 OR7E94P MTRNR2L10 MTRNR2L5 CHST5 RP11-515E23.1 PIK3CG ZBTB39 KMT2A ZCCHC9 CA6 PSEN1 ABC13-47656900H15.1 STK40 CFAP157 PSMD10P2 NOL9 AC007040.11 IRGQ RP5-1198O20.5
RP11-603J24.9 CD44 TYW1B AC074019.2 CLN8 NXNL2 MTRNR2L7 SLC19A4P C5AR1 EFL1P1 PRR19 PHACTR2P1 AVL9 FAABTP FLJ42102 FOXF2 MIEF1 SMIM31 ANKRD45 AL353898.1 PCDHB1 ABHD12B RPL21P123 PRSS40A HTN1
TMEM212 NSD3 MEIOC YWHAQP5 IZUMO2 GPR85 MTRNR2L6 ST20 BORCS5 ARNT CTD-2207L17.1 SNIP1 LMTK2 LATS1 RP2 AC010733.5 ZNF675 RP11-212P7.1 ZSWIM7 ESYT3 LIPT1 KLHL2P1 ZNF518B CYP4F8 NAP1L4P1
PDE11A UPB1 CTD-2370N5.3 C1orf52 GSTCD CTD-2521M24.4 HIVEP2 CWF19L2 AC004824.1 AC004824.2 BACH2 ATP13A3 PAPOLG CABLES2 RP11-62J1.3 RP11-44D5.1 MGRN1 CCR7 ZNF850 TRIM68 ZNF684 RP11-526D8.11 ZNF571 AFG2A TMPPE
